microRNA set: GUGACUG
Species: Homo sapiens
Database: miEAA, miRBase Seed family mature

microRNAs (2):
hsa-miR-134-5p hsa-miR-3118
